Pax7 (paired box 7) (part 2 of 2)
Mus musculus, TFLink, small- and large-scale evidence

Targets, continued:
Msantd1, Msh3, Msh5, Msl1, Mslnl, Msrb1, Msrb2, Msx1, Mt1, Mt2, Mtbp, Mtcl2, Mtcl3, Mtco1, Mtco2, Mtdh, Mterf1a, Mterf2, Mterf3, Mterf4, Mtf1, Mtf2, Mtg1, Mtg2, Mthfd1l,
Mthfs, Mthfsd, Mthfsl, Mtif2, Mtif3, Mtln, Mtm1, Mtmr1, Mtmr10, Mtmr14, Mtmr2, Mtmr3, Mtmr6, Mtmr9, Mtnd2, Mtnd5, Mtnd6, Mtor, Mtpap, Mtr, Mtres1, Mtrex, Mttp, Muc20, Muc5b,
Mug1, Mul1, Mutyh, Mvb12a, Mvb12b, Mx1, Mxd3, Mxd4, Mxi1, Myadml2, Myc, Mycbp, Mycbp2, Mycl, Mycn, Myf5, Myg1, Myh10, Myh9, Myl12a, Myl4, Myl6, Myl6b, Mylip, Mynn,
Myo10, Myo18a, Myo1a, Myo1b, Myo1e, Myo1h, Myo5b, Myo9a, Myod1, Myoz3, Mysm1, Myt1, Myt1l, Myzap, Mzt2, N4bp2, N4bp2l1, Naa10, Naa15, Naa30, Naa35, Naa40, Naa50, Nab1, Nabp1,
Nabp2, Nacc1, Nacc2, Nae1, Naf1, Naip2, Naip5, Naip6, Nalf1, Nanp, Nap1l1, Nap1l2, Nap1l3, Napb, Napg, Narf, Nat10, Nat8f4, Nav1, Nav3, Naxd, Naxe, Nbas, Nbdy, Nbea,
Nbeal2, Nbr1, Ncam1, Ncapd2, Ncapg2, Ncaph, Ncbp2, Ncbp2as2, Ncbp3, Ncoa2, Ncoa4, Ncoa7, Ncs1, Ncstn, Ndel1, Ndfip2, Ndor1, Ndrg1, Ndufa1, Ndufa10, Ndufa12, Ndufa2, Ndufa3, Ndufa6, Ndufa7,
Ndufa9, Ndufab1, Ndufaf1, Ndufaf3, Ndufaf6, Ndufb10, Ndufb3, Ndufb4, Ndufb6, Ndufb7, Ndufb8, Ndufb9, Ndufc1, Ndufc2, Ndufs1, Ndufs2, Ndufs3, Ndufs6, Ndufs7, Ndufs8, Ndufv1, Necab2, Necab3, Necap2, Nectin2,
Nedd1, Nedd4, Nedd4l, Nedd8, Nek4, Nek7, Nelfb, Nelfcd, Nelfe, Nemf, Nemp2, Nes, Neu1, Neu2, Neu3, Neurl1a, Neurl2, Neurl3, Neurl4, Neurod1, Neurog1, Nf1, Nf2, Nfatc2ip, Nfia,
Nfix, Nfkb1, Nfkbid, Nfkbie, Nfkbiz, Nfu1, Nfx1, Nfya, Nfyb, Nfyc, Ngef, Nhlh2, Nhlrc1, Nhp2, Niban2, Nicol1, Nifk, Ninj2, Ninl, Nipa2, Nipal3, Nipbl, Nipsnap2, Nisch, Nit2,
Nkap, Nkiras1, Nkiras2, Nkrf, Nktr, Nkx6-1, Nlk, Nmbr, Nme5, Nmi, Nmnat1, Nmt1, Nmt2, Nob1, Nobox, Noc2l, Noc4l, Noct, Nol12, Nol3, Nol4, Nol4l, Nol7, Nol8, Nol9,
Nolc1, Nop10, Nop14, Nop16, Nop2, Nop53, Nop56, Nop58, Nop9, Nos1, Nos1ap, Nosip, Nova1, Nova2, Npat, Npcd, Npepl1, Npepps, Npm1, Npm3, Npr1, Nprl3, Nptn, Nqo1, Nr1d1,
Nr2c1, Nr2c2, Nr2f1, Nr2f6, Nr4a2, Nrbf2, Nrbp1, Nrbp2, Nrdc, Nrep, Nrf1, Nrp1, Nrtn, Nrxn1, Nrxn2, Nrxn3, Nsd3, Nsfl1c, Nsg2, Nsl1, Nsmce1, Nsmce4a, Nsmf, Nsrp1, Nsun3,
Nsun4, Nsun5, Nsun6, Nt5c1a, Nt5c3, Nt5c3b, Nt5dc1, Nt5e, Ntrk1, Ntrk3, Nuak2, Nub1, Nubp1, Nubp2, Nubpl, Nucks1, Nucleolin, Nudt1, Nudt13, Nudt16l1, Nudt17, Nudt18, Nudt21, Nudt3, Nudt5,
Nudt8, Nuf2, Nufip1, Numb, Nup133, Nup153, Nup214, Nup43, Nup54, Nup85, Nup93, Nupr1, Nus1, Nutf2, Nutm1, Nxf1, Nxt2, Nyap1, Nyap2, Oacyl, Oard1, Oas2, Oat, Oaz1, Oaz2,
Obi1, Ociad1, Odc1, Odf2, Odf2l, Ofd1, Oga, Ogdh, Ogfod1, Ogn, Ogt, Oit3, Olah, Onecut1, Onecut2, Opa1, Opa3, Optn, Or10d5j, Or11q2, Or12e1, Or1ad8, Or2n1e, Or2w3b, Or2y1f,
Or4c107, Or4c3d, Or4d10c, Or5b96, Or8g20, Or8g4, Or9i16, Or9i2, Orc3, Orc5, Os9, Osbp, Osbpl10, Osbpl3, Osbpl9, Oser1, Osgep, Osgepl1, Ost4, Otos, Otub1, Otub2, Otud1, Otud3, Otud4,
Otud7a, Otud7b, Ovca2, Oxnad1, Oxr1, Oxsr1, P2ry2, P2ry6, P3h1, P3h2, P4ha1, P4hb, Pabpc1, Pabpc4, Pabpn1, Pacrg, Pacrgl, Pacsin1, Pacsin2, Padi1, Padi6, Pafah1b1, Pafah1b3, Pafah2, Pag1,
Paics, Paip1, Paip2, Palb2, Palld, Pals2, Pam16, Pank2, Pank3, Papola, Pard3, Parg, Park7, Parn, Parp11, Parp2, Parp4, Pars2, Parvb, Pask, Pate2, Patl1, Pax3, Pax6, Pbk,
Pbld1, Pbld2, Pbx1, Pcbd1, Pcbd2, Pcbp1, Pcbp2, Pcbp4, Pcca, Pcdh1, Pcdh15, Pcdh17, Pcdha6, Pcdhb11, Pcdhb14, Pcdhb16, Pcdhb18, Pcdhb4, Pcdhb5, Pcdhb7, Pcdhb9, Pcdhgc3, Pcdhgc4, Pced1b, Pcf11,
Pcgf3, Pcid2, Pcif1, Pclaf, Pcm1, Pcmt1, Pcmtd1, Pcmtd2, Pcna, Pcnp, Pcnx2, Pcolce, Pcp4, Pcsk4, Pctp, Pcyox1, Pcyt1a, Pcyt2, Pdap1, Pdcd4, Pdcd5, Pdcd7, Pde11a, Pde12, Pde1c,
Pde3b, Pde4d, Pde6d, Pde7a, Pde9a, Pdf, Pdia3, Pdia4, Pdia5, Pdk2, Pdk3, Pdlim2, Pdlim5, Pdlim7, Pdp1, Pdpk1, Pds5a, Pds5b, Pdss1, Pdss2, Pdxp, Pdzd11, Pdzd2, Peak1, Pear1,
Pecam1, Pecr, Peds1, Peg10, Peli1, Pemt, Pepf, Per1, Perp, Pes1, Pet100, Pex11a, Pex11b, Pex12, Pex13, Pex14, Pex3, Pex5l, Pex6, Pex7, Pfdn4, Pfdn5, Pfdn6, Pfkfb2, Pfn2,
Pgam1, Pgam5, Pgap2, Pgap3, Pgbd5, Pgf, Pgghg, Pgm2l1, Pgm3, Pgp, Pgs1, Phactr2, Phactr3, Pheta1, Phf13, Phf14, Phf19, Phf20l1, Phf21b, Phf23, Phf3, Phf7, Phkb, Phlda1, Phlda3,
Phldb1, Phlpp1, Phospho2, Phpt1, Phtf2, Phyh, Phyhipl, Pi4k2a, Pianp, Pias1, Pidd1, Pierce2, Piezo1, Piga, Pigc, Pigg, Pigl, Pigm, Pigo, Pigq, Pigs, Pih1d1, Pik3c3, Pik3ca, Pik3cb,
Pik3r2, Pik3r3, Pikfyve, Pim2, Pin4, Pinlyp, Pinx1, Pip4k2a, Pip4k2b, Pip4p2, Pip5k1a, Pipox, Pisd, Pitpna, Pitpnc1, Pitpnm1, Pitpnm3, Pitx3, Pkd2, Pkia, Pkib, Pkig, Pkm, Pkn1, Pkn3,
Pknox1, Pknox2, Pkp4, Pla2g15, Pla2g6, Pla2r1, Plaa, Plag1, Plagl1, Plcb4, Plec, Plekha1, Plekha4, Plekha6, Plekhb1, Plekhg1, Plekhg2, Plekhg5, Plekhh2, Plekhm1, Plekhm2, Plekhm3, Plin3, Plk2, Plk5,
Plp2, Plpbp, Plpp1, Plpp5, Plpp6, Plscr3, Plxna2, Plxna3, Plxnd1, Pm20d2, Pmm1, Pmm2, Pmpca, Pmpcb, Pms2, Pmvk, Pnisr, Pnkp, Pnn, Pno1, Pnpla6, Pnpla7, Pnpla8, Pnpo, Pnpt1,
Pnrc1, Pnrc2, Poc1a, Poc5, Pofut2, Pogk, Pogz, Pold3, Pold4, Poldip2, Poldip3, Pole3, Pole4, Polg, Polg2, Polh, Polq, Polr1a, Polr1b, Polr1c, Polr1d, Polr1g, Polr1h, Polr1has, Polr2a,
Polr2c, Polr2d, Polr2f, Polr2g, Polr2h, Polr2k, Polr2m, Polr3a, Polr3b, Polr3d, Polr3e, Polr3gl, Pom121, Pomc, Pomgnt2, Pomp, Pomt1, Pomt2, Pop1, Pop4, Pop5, Pop7, Popdc2, Por, Pou2f1,
Pou2f2, Pou4f1, Pou6f2, Ppa2, Ppan, Ppard, Ppargc1a, Ppat, Ppcdc, Ppfia3, Ppfibp2, Pphln1, Ppib, Ppid, Ppig, Ppih, Ppil2, Ppil4, Ppip5k1, Ppm1a, Ppm1d, Ppm1f, Ppm1g, Ppm1h, Ppme1,
Ppp1r10, Ppp1r11, Ppp1r12a, Ppp1r13b, Ppp1r13l, Ppp1r15a, Ppp1r2, Ppp1r21, Ppp1r3c, Ppp1r3d, Ppp1r3f, Ppp1r42, Ppp1r7, Ppp1r8, Ppp1r9a, Ppp2ca, Ppp2cb, Ppp2r2b, Ppp2r2d, Ppp2r3a, Ppp2r3d, Ppp2r5a, Ppp3cb, Ppp4c, Ppp4r2,
Ppp4r3b, Ppp5c, Ppp6c, Ppp6r1, Ppp6r3, Ppy, Pqbp1, Pradc1, Pramel12, Pramel22, Prcp, Prdm16, Prdm2, Prdm6, Prdx1, Prdx3, Preb, Prelid1, Prex2, Prg4, Prickle1, Prickle3, Prickle4, Prima1, Primpol,
Prkag1, Prkar1a, Prkcg, Prkd2, Prkn, Prlr, Prmt3, Prmt5, Prmt7, Prn, Prnd, Prnp, Prodh2, Prom1, Prorp, Proser1, Prpf18, Prpf3, Prpf31, Prpf38b, Prpf40a, Prpf6, Prps1, Prpsap1, Prr13,
Prr14, Prr15l, Prr18, Prrc2a, Prrg2, Prrg4, Prss28, Prss41, Prss8, Prxl2a, Psap, Psapl1, Psd3, Psen1, Psen2, Psma1, Psma4, Psma6, Psmb1, Psmb2, Psmb3, Psmb4, Psmb6, Psmc1, Psmc2,
Psmc3, Psmc3ip, Psmc4, Psmd12, Psmd14, Psmd2, Psmd3, Psmd6, Psmd8, Psme3, Psmf1, Psmg1, Psmg3, Pstk, Pstpip1, Ptbp1, Ptbp2, Ptbp3, Ptcd1, Ptcd2, Ptcd3, Ptdss2, Pten, Ptges3, Ptgr2,
Ptgs1, Pth2, Ptk2, Ptov1, Ptp4a1, Ptpn1, Ptpn21, Ptpn22, Ptpn3, Ptpn4, Ptpn6, Ptpn7, Ptpra, Ptprh, Ptprj, Ptpru, Ptrhd1, Pts, Puf60, Pum1, Pum3, Pura, Purb, Pus10, Pvr,
Pwp2, Pwwp2a, Pwwp3a, Pxk, Pxmp4, Pxylp1, Pycr2, Pygl, Pygo2, Pym1, Pyroxd1, Qdpr, Qki, Qrich1, Qrsl1, Qsox2, R3hdm1, R3hdm2, R3hdm4, Rab11fip1, Rab12, Rab13, Rab14, Rab17, Rab21,
Rab24, Rab27a, Rab28, Rab2b, Rab30, Rab31, Rab33b, Rab35, Rab36, Rab37, Rab3ip, Rab40c, Rab4b, Rab6a, Rab7, Rab9b, Rabep2, Rabgap1l, Rabgef1, Rabggta, Rabggtb, Rabif, Rabl3, Racgap1, Rack1,
Rad1, Rad21, Rad23a, Rad50, Rad51ap1, Rad51b, Rad51c, Rad52, Rad54b, Rad54l2, Radil, Radx, Raf1, Rai2, Ralb, Ralbp1, Ralgapa2, Ralgapb, Ralgds, Raly, Ramacl, Ran, Ranbp17, Ranbp2, Ranbp3,
Rangap1, Rangrf, Rap1gds1, Rap2a, Rapgef1, Rapgefl1, Rarg, Rars1, Rars2, Rasa2, Rasal2, Rasal3, Rasl2-9, Rbak, Rbbp8, Rbfox2, Rbfox3, Rbl1, Rbl2, Rbm10, Rbm12b2, Rbm15, Rbm15b, Rbm17, Rbm19,
Rbm22, Rbm25, Rbm26, Rbm3, Rbm33, Rbm34, Rbm38, Rbm39, Rbm41, Rbm42, Rbm47, Rbm7, Rbm8a, Rbms2, Rbmx, Rbpj, Rbpjl, Rbpms, Rbx1, Rc3h1, Rcbtb2, Rcc1, Rcc2, Rce1, Rcor1,
Rcor2, Rcsd1, Rd3l, Rdh11, Rdh14, Rdm1, Recql5, Reep6, Reg3b, Rell1, Reln, Rep15, Rer1, Resf1, Retreg1, Retreg2, Rev3l, Rex1bd, Rexo1, Rexo2, Rexo4, Rfc3, Rfc5, Rffl, Rftn1,
Rfx2, Rfx3, Rfx5, Rfxank, Rgl1, Rgl2, Rgr, Rgs6, Rhbdd1, Rhbdl2, Rhd, Rhno1, Rhob, Rhobtb1, Rhobtb3, Rhog, Rhoq, Rhot1, Rhot2, Rhox12, Rhox2d, Rhox2f, Rhox4b, Ric1, Ric8a,
Ric8b, Rictor, Rif1, Rint1, Riok3, Riox1, Ripk2, Ripor1, Ripply1, Rita1, Rlf, Rmdn3, Rmi1, Rmi2, Rmnd1, Rmnd5a, Rmp64, Rnase4, Rnasek, Rnasel, Rnd2, Rnd3, Rnf113a1, Rnf114, Rnf122,
Rnf123, Rnf126, Rnf128, Rnf139, Rnf157, Rnf166, Rnf167, Rnf187, Rnf2, Rnf20, Rnf214, Rnf216, Rnf220, Rnf24, Rnf26, Rnf32, Rnf34, Rnf41, Rnf43, Rnf44, Rnf6, Rnf7, Rnf8, Rnft1, Rnh1,
Rnmt, Rnpc3, Rnpep, Rnpepl1, Rnps1, Robo3, Rogdi, Ropn1l, Ror1, Rora, Rpf1, Rpf2, Rpgr, Rph3al, Rpia, Rpl10, Rpl10a, Rpl11, Rpl12, Rpl13, Rpl13a, Rpl14, Rpl15, Rpl17, Rpl18,
Rpl19, Rpl22, Rpl22l1, Rpl23, Rpl24, Rpl27, Rpl27a, Rpl28, Rpl3, Rpl32, Rpl34, Rpl35a, Rpl36, Rpl36a, Rpl37a, Rpl38, Rpl4, Rpl41, Rpl5, Rpl6, Rpl7, Rpl7l1, Rpl8, Rpl9, Rpl9-ps1,
Rplp0, Rplp1, Rplp2, Rpn1, Rpp14, Rpp21, Rpp25l, Rpp30, Rprd2, Rps10, Rps12, Rps13, Rps15a, Rps16, Rps17, Rps18-ps6, Rps19, Rps19bp1, Rps2, Rps20, Rps23, Rps24, Rps25, Rps26, Rps27,
Rps27a, Rps27l, Rps28, Rps29, Rps3a1, Rps4x, Rps5, Rps6, Rps6ka5, Rps6kb2, Rps7, Rps8, Rps9, Rpsa, Rptor, Rpusd1, Rpusd2, Rraga, Rragd, Rras, Rras2, Rreb1, Rrm1, Rrm2, Rrp1,
Rrp15, Rrp1b, Rrp36, Rrp7a, Rsad1, Rsbn1, Rsbn1l, Rsl1, Rsl1d1, Rsph3b, Rsrc1, Rsrc2, Rsrp1, Rtca, Rtcb, Rtel1, Rtf1, Rtf2, Rtl8b, Rtl9, Rtn4, Rtn4rl1, Rtp4, Rtraf, Rubcn,
Rufy2, Rufy3, Runx1t1, Rusc1, Rusc2, Rusf1, Ruvbl1, Rwdd1, Rwdd2a, Rwdd2b, Rxfp2, Rxfp4, Rxrb, Rxylt1, S100a6, S100b, S100pbp, Sac3d1, Sacm1l, Safb2, Samd1, Samd13, Samd8, Samd9l, Sap30,
Sap30bp, Sar1a, Sar1b, Saraf, Sarnp, Sart3, Satb1, Sbds, Sbf2, Sbk1, Sbk2, Sbno2, Sbsn, Scaf1, Scaf8, Scai, Scamp2, Scamp4, Scap, Sccpdh, Scfd1, Scg2, Scg3, Sclt1, Scmh1,
Scml4, Scn1a, Scn2a, Scn3a, Scn3b, Scn5a, Scn7a, Scn8a, Scnm1, Scp2, Scrib, Scube3, Sdc4, Sdccag8, Sde2, Sdf2, Sdf4, Sdha, Sdhaf3, Sdhaf4, Sdk1, Sdk2, Sdr42e1, Sec11c, Sec13,
Sec14l1, Sec14l2, Sec16b, Sec22b, Sec24a, Sec24b, Sec31b, Sec61g, Sec62, Secisbp2, Sel1l3, Selenbp2, Selenof, Selenoi, Selenok, Selenom, Selenoo, Selenot, Sema3b, Sema4b, Sema4c, Sema4d, Sema5b, Sema6a, Sema6c,
Senp3, Senp5, Senp8, Sephs2, Septin1, Septin11, Septin2, Septin7, Septin9, Serac1, Serbp1, Serpina1f, Serpine1, Sertad1, Sertad2, Sesn2, Sesn3, Set, Setbp1, Setd5, Sf1, Sf3a2, Sf3a3, Sf3b1, Sf3b2,
Sf3b6, Sfi1, Sfmbt1, Sfpq, Sft2d1, Sft2d2, Sgce, Sgk1, Sgk2, Sgk3, Sgms1, Sgpp1, Sgsh, Sgsm3, Sgta, Sgtb, Sh2d4a, Sh3bgrl, Sh3bgrl2, Sh3bgrl3, Sh3bp1, Sh3bp4, Sh3gl1, Sh3gl3, Sh3glb1,
Sh3kbp1, Shank2, Shank3, Shb, Shc1, Shc4, Shisa5, Shisal1, Shroom3, Siae, Siah2, Sidt1, Sigmar1, Sik1, Simc1, Sin3a, Sinhcaf, Sipa1l1, Sipa1l3, Siral2, Sirt1, Six1, Six2, Six3, Six4,
Six5, Ska3, Ski, Skic2, Skic8, Skida1, Skp1, Sla, Slain1, Slbp, Slc12a2, Slc12a5, Slc15a2, Slc15a4, Slc16a1, Slc16a10, Slc16a14, Slc16a3, Slc18a1, Slc1a1, Slc1a2, Slc1a5, Slc22a15, Slc22a17, Slc22a4,
Slc22a5, Slc25a11, Slc25a17, Slc25a22, Slc25a25, Slc25a29, Slc25a3, Slc25a36, Slc25a38, Slc25a39, Slc25a4, Slc25a46, Slc25a5, Slc25a51, Slc25a53, Slc26a11, Slc27a2, Slc27a4, Slc29a1, Slc29a4, Slc2a1, Slc2a4, Slc2a5, Slc30a4, Slc30a9,
Slc31a2, Slc33a1, Slc34a3, Slc35a1, Slc35a2, Slc35a3, Slc35a4, Slc35b1, Slc35b2, Slc35b4, Slc35c1, Slc35e2, Slc35e3, Slc35f3, Slc35g1, Slc35h1, Slc37a1, Slc38a1, Slc38a2, Slc38a6, Slc39a1, Slc39a10, Slc39a13, Slc39a3, Slc39a6,
Slc39a7, Slc3a2, Slc41a3, Slc44a1, Slc44a2, Slc44a3, Slc46a3, Slc4a1ap, Slc4a2, Slc4a7, Slc4a8, Slc52a2, Slc52a3, Slc5a3, Slc5a5, Slc5a6, Slc5a9, Slc60a1, Slc61a1, Slc66a1, Slc67a1, Slc68a2, Slc6a19, Slc6a21, Slc6a6,
Slc72a1, Slc7a1, Slc7a6os, Slc8a2, Slc8b1, Slc9a1, Slc9a8, Slco1a7, Slco2a1, Slco3a1, Slco5a1, Slirp, Slit2, Slu7, Slx1b, Slx9, Smad1, Smad3, Smad7, Smarca4, Smarcal1, Smarcb1, Smarcc1, Smarcc2, Smarcd1,
Smarcd2, Smarcd3, Smarce1, Smc2, Smc6, Smg1, Smg6, Smg8, Smg9, Smim11, Smim12, Smim14, Smim18, Smim19, Smim22, Smim30, Smim5, Smim8, Smn1, Smndc1, Smoc1, Smpd1, Smpd4, Sms, Smu1,
Smurf2, Snai1, Snai3, Snap25, Snap47, Snap91, Snapc3, Snapc5, Snd1, Sned1, Snf8, Snip1, Snn, Snrk, Snrnp200, Snrnp27, Snrnp70, Snrpb, Snrpb2, Snrpc, Snrpd1, Snrpd3, Snrpe, Snrpg, Snupn,
Snw1, Snx1, Snx11, Snx12, Snx14, Snx17, Snx18, Snx19, Snx25, Snx32, Snx33, Snx5, Soat1, Socs2, Socs5, Sod1, Sod2, Son, Sorbs2, Sorcs2, Sowahc, Sox12, Sox13, Sox4, Sox9,
Sp3, Sp8, Spa17, Spaca6, Spag9, Spart, Spata1, Spata17, Spata4, Spata45, Spata6l, Spata9, Spats2l, Spc24, Spcs1, Spdye4b, Spef2, Spg11, Sphk2, Spice1, Spin4, Spink4, Spint2, Spop, Spout1,
Spp1, Sppl3, Spred1, Spsb1, Spsb3, Spsb4, Sptan1, Sptbn1, Sptbn4, Sptlc1, Spty2d1, Sra1, Srcap, Srebf1, Srek1ip1, Srgap2, Sri, Srl, Srp14, Srp19, Srp68, Srpk1, Srpra, Srrm2, Srrm3,
Srsf10, Srsf11, Srsf2, Srsf3, Srsf4, Srsf5, Srsf6, Srsf7, Ss18, Ssb, Ssbp1, Ssbp3, Ssh3, Ssna1, St18, St3gal3, St6galnac6, St8sia3, St8sia5, Stac2, Stag2, Stam, Stambpl1, Stard10, Stard3nl,
Stard4, Stat3, Stat5a, Stat5b, Stc2, Steap1, Stim2, Stk10, Stk16, Stk32a, Stk33, Stk38, Stk38l, Stk40, Stmn1, Stn1, Stom, Stoml1, Stoml2, Stpg1, Stra6, Strip1, Strn4, Stt3a, Stt3b,
Stum, Stx12, Stx16, Stx18, Stx4a, Stx5a, Stx6, Stxbp1, Stxbp2, Stxbp3, Stxbp4, Stxbp6, Styk1, Styxl1, Sub1, Sucla2, Suclg1, Suco, Suds3, Sufu, Sulf2, Sult2b1, Sumf1, Sumf2, Sumo1,
Supt5, Supt6, Supt7l, Supv3l1, Surf1, Surf2, Surf6, Susd1, Suz12, Svil, Svopl, Swi5, Swsap1, Sympk, Syn1, Syn2, Syncrip, Syne2, Syne4, Syngr1, Syngr3, Synpo, Synpo2, Synrg, Sypl1,
Sys1, Syt11, Syt12, Syt16, Syt7, Syvn1, Szrd1, Szt2, Taar6, Taar8a, Tab2, Tacc1, Tacc3, Taco1, Tada2b, Tada3, Taf10, Taf11, Taf12, Taf13, Taf15, Taf1b, Taf4, Taf5, Taf5l,
Taf6, Taf6l, Taf7, Tafa2, Tamm41, Tanc1, Tank, Taok1, Taok3, Tap2, Tapbp, Tapbpl, Tarbp2, Tardbp, Tars1, Tars2, Tas1r1, Tas2r122, Tasor2, Tatdn1, Tatdn3, Tbc1d1, Tbc1d10a, Tbc1d10b, Tbc1d13,
Tbc1d14, Tbc1d16, Tbc1d19, Tbc1d7, Tbc1d8, Tbc1d9, Tbc1d9b, Tbca, Tbce, Tbcel, Tbkbp1, Tbl3, Tbp, Tbpl1, Tbrg4, Tcaf2, Tcam1, Tcea1, Tcea2, Tceal8, Tcerg1, Tcerg1l, Tcf12, Tcf19, Tcf4,
Tchp, Tcp1, Tctn3, Tdp1, Tdrd3, Tdrd5, Tek, Tenm1, Tenm3, Tent5b, Tent5d, Tep1, Terf1, Terf2ip, Tert, Tesk1, Tesk2, Tet1, Tet3, Tex10, Tex14, Tex261, Tex30, Tex9, Tfap4,
Tfcp2l1, Tfe3, Tfeb, Tfip11, Tfpt, Tgds, Tgfb3, Tgif1, Tgoln1, Tgs1, Thap1, Thap4, Them4, Them6, Thoc1, Thoc2, Thop1, Thra, Thrap3, Thsd7a, Thtpa, Thumpd2, Tia1, Tial1, Tiam1,
Ticrr, Tigd2, Timeless, Timm10, Timm13, Timm17a, Timm17b, Timm21, Timm22, Timm23, Timm50, Timm8a1, Timm9, Timp2, Timp3, Tiprl, Tjp1, Tk1, Tkt, Tlcd1, Tlcd2, Tlcd3b, Tle1, Tle5, Tle6,
Tln1, Tlr1, Tlr6, Tlx3, Tm2d1, Tm4sf4, Tm6sf1, Tma16, Tma7, Tmbim4, Tmbim6, Tmc8, Tmcc1, Tmcc2, Tmcc3, Tmco1, Tmed2, Tmed7, Tmed9, Tmem101, Tmem102, Tmem121, Tmem126a, Tmem127, Tmem129,
Tmem132a, Tmem135, Tmem138, Tmem144, Tmem145, Tmem147, Tmem151a, Tmem154, Tmem160, Tmem163, Tmem164, Tmem168, Tmem170, Tmem175, Tmem179b, Tmem183a, Tmem186, Tmem19, Tmem191, Tmem203, Tmem213, Tmem219, Tmem221, Tmem222, Tmem223,
Tmem229b, Tmem230, Tmem232, Tmem242, Tmem243, Tmem245, Tmem260, Tmem270, Tmem38a, Tmem39b, Tmem41b, Tmem60, Tmem63a, Tmem63c, Tmem64, Tmem65, Tmem68, Tmem69, Tmem70, Tmem80, Tmem86a, Tmem89, Tmod3, Tmpo, Tmprss11f,
Tmprss7, Tmsb10, Tmsb15b1, Tmsb15l, Tmsb4x, Tmt1a2, Tmt1a3, Tmtc2, Tmub2, Tnfaip3, Tnfaip8, Tnfaip8l1, Tnfaip8l2, Tnfrsf10b, Tnfrsf11b, Tnfrsf12a, Tnfrsf22, Tnfrsf9, Tnfsf9, Tnik, Tnk2, Tnks, Tnni3, Tnnt1, Tnnt3,
Tnpo3, Tnrc18, Tnrc6a, Tnrc6c, Tns1, Tns4, Tob1, Tob2, Toe1, Togaram1, Tom1l2, Tomm20, Tomm22, Tomm40l, Tomm5, Tomm6, Tomm7, Top1, Top1mt, Top2b, Top6bl, Topbp1, Topors, Tor1a, Tor1b,
Tor3a, Tox, Tox4, Tpbg, Tpcn2, Tpd52, Tph2, Tpi1, Tpm1, Tpm2, Tpmt, Tpp2, Tppp3, Tprg1l, Tprn, Tpst1, Tpst2, Tpt1, Tra2a, Tra2b, Trabd, Traf3ip2, Traj43, Trak2, Tram1,
Tram1l1, Trap1, Trappc10, Trappc13, Trappc14, Trappc3l, Trappc4, Trav10d, Trdmt1, Trex1, Trgv1, Triap1, Trib1, Trim11, Trim2, Trim23, Trim24, Trim26, Trim35, Trim37, Trim39, Trim41, Trim44, Trim45, Trim67,
Trim69, Trim7, Trio, Trip12, Trip4, Trir, Trmo, Trmt1, Trmt2a, Trmt44, Trmt5, Trmu, Trnau1ap, Trnp1, Trp53, Trp53bp2, Trp53i13, Trp53inp1, Trp53rka, Trp53rkb, Trpc4ap, Trpm7, Trpm8, Trub2, Tsc1,
Tsc22d1, Tsc22d2, Tsen54, Tsg101, Tsga13, Tshr, Tshz2, Tsnax, Tspan1, Tspan15, Tspan6, Tspan9, Tspyl2, Tspyl4, Tssc4, Tssk6, Ttc17, Ttc24, Ttc33, Ttc39a, Ttc39b, Ttc39d, Ttc4, Ttc5, Ttc6,
Ttc7, Ttc8, Ttc9c, Ttf1, Tti2, Ttll10, Ttll12, Ttll5, Ttll6, Ttyh1, Tubb2a, Tubb4b, Tubb5, Tubb6, Tube1, Tubgcp5, Tufm, Tulp1, Tusc2, Tut7, Txlnb, Txndc16, Txnip, Txnl4b, Txnrd1,
Tysnd1, Tyw1, Tyw3, Tyw5, U2af1, U2surp, Uap1l1, Uba1, Uba2, Uba5, Uba6, Ubac2, Ubald1, Ubald2, Ubap2l, Ubb, Ubc, Ube2a, Ube2d3, Ube2e1, Ube2e2, Ube2e3, Ube2f, Ube2g2, Ube2h,
Ube2i, Ube2j2, Ube2k, Ube2n, Ube2o, Ube2q1, Ube2t, Ube2v1, Ube2z, Ube3a, Ube3c, Ube4a, Ube4b, Ubfd1, Ubiad1, Ubl7, Ublcp1, Ubn1, Ubn2, Ubp1, Ubqln1, Ubr1, Ubr2, Ubr4, Ubxn1,
Ubxn11, Ubxn6, Uchl1, Uck2, Uevld, Ufl1, Ufsp2, Ugcg, Ugdh, Uggt1, Ugp2, Uhrf2, Ulbp3, Ulk2, Umad1, Unc119, Unc119b, Unc45a, Unc5b, Unc80, Unc93b1, Unk, Unkl, Upf3a, Upf3b,
Upk1a, Uqcc1, Uqcc3, Uqcc4, Uqcc6, Uqcr11, Uqcrb, Uqcrc1, Uqcrc2, Urb2, Urgcp, Urm1, Uroc1, Uros, Usf2, Usf3, Ushbp1, Usp1, Usp11, Usp12, Usp16, Usp18, Usp19, Usp2, Usp20,
Usp27x, Usp32, Usp33, Usp39, Usp42, Usp48, Usp8, Usp9x, Uspl1, Utp14b, Utp25, Utp3, Uvrag, Uxs1, Vac14, Vamp1, Vamp4, Vars2, Vash2, Vasp, Vat1l, Vcan, Vcf2, Vcl, Vcpip1,
Vdac3, Vegfa, Vegfd, Vgll4, Vill, Vim, Vkorc1, Vldlr, Vma12, Vma22, Vmp1, Vps11, Vps13c, Vps13d, Vps25, Vps26a, Vps28, Vps33a, Vps33b, Vps35l, Vps36, Vps41, Vps45, Vps4b, Vps72,
Vps9d1, Vrk1, Vrk3, Vstm2l, Vta1, Vwa2, Vwa3b, Vwa5a, Vwa7, Vwf, Wac, Wapl, Wars1, Wasf3, Washc2, Washc4, Wbp11, Wbp1l, Wbp2, Wbp4, Wdfy1, Wdfy2, Wdpcp, Wdr11, Wdr12,
Wdr13, Wdr18, Wdr24, Wdr25, Wdr26, Wdr31, Wdr35, Wdr37, Wdr38, Wdr4, Wdr45b, Wdr46, Wdr5, Wdr53, Wdr55, Wdr6, Wdr62, Wdr7, Wdr70, Wdr73, Wdr74, Wdr76, Wdr81, Wdr82, Wdr83,
Wdr83os, Wdr93, Wdtc1, Wee1, Wfdc10, Wfdc16, Whamm, Whr1, Whrn, Wipf3, Wipi2, Wiz, Wls, Wnk1, Wnt7a, Wrap53, Wrnip1, Wsb1, Wtap, Wwc1, Wwp1, Xab2, Xiap, Xkr6, Xpa,
Xpc, Xpnpep1, Xpo5, Xpo7, Xpot, Xrcc1, Xrcc5, Xrn1, Xtbd1, Xxylt1, Yae1d1, Yars1, Yars2, Ybx1, Ybx2, Yif1a, Yif1b, Yipf2, Yipf3, Yipf4, Yipf5, Yipf7, Yju2, Ykt6, Ylpm1,
Ypel1, Ypel3, Ypel4, Ypel5, Yrdc, Ythdc1, Ythdf1, Ythdf2, Ythdf3, Ywhag, Ywhah, Ywhaq, Ywhaz, Yy1, Yy2, Zbed3, Zbed6, Zbtb10, Zbtb11, Zbtb12, Zbtb17, Zbtb18, Zbtb24, Zbtb25, Zbtb3,
Zbtb33, Zbtb34, Zbtb37, Zbtb38, Zbtb39, Zbtb43, Zbtb7a, Zbtb7c, Zbtb8a, Zc2hc1b, Zc3h10, Zc3h11a, Zc3h14, Zc3h15, Zc3h18, Zc3h4, Zc3h6, Zc3h7a, Zc3hc1, Zcchc14, Zcchc17, Zcchc18, Zcchc4, Zcchc7, Zcrb1,
Zcwpw1, Zdhhc5, Zeb1, Zer1, Zfand2a, Zfand2b, Zfand3, Zfand5, Zfas1, Zfat, Zfhx2, Zfhx3, Zfhx4, Zfp1, Zfp101, Zfp106, Zfp113, Zfp13, Zfp148, Zfp157, Zfp174, Zfp184, Zfp189, Zfp207, Zfp212,
Zfp213, Zfp217, Zfp219, Zfp235, Zfp236, Zfp248, Zfp251, Zfp26, Zfp27, Zfp276, Zfp280b, Zfp280d, Zfp281, Zfp287, Zfp292, Zfp3, Zfp322a, Zfp329, Zfp346, Zfp35, Zfp354b, Zfp36, Zfp367, Zfp36l1, Zfp36l2,
Zfp382, Zfp384, Zfp385b, Zfp386, Zfp39, Zfp397, Zfp408, Zfp41, Zfp414, Zfp442, Zfp444, Zfp451, Zfp454, Zfp467, Zfp473, Zfp512, Zfp512b, Zfp513, Zfp516, Zfp560, Zfp563, Zfp568, Zfp574, Zfp575, Zfp58,
Zfp593, Zfp598, Zfp599, Zfp60, Zfp605, Zfp607b, Zfp609, Zfp61, Zfp623, Zfp638, Zfp64, Zfp646, Zfp655, Zfp661, Zfp663, Zfp668, Zfp677, Zfp688, Zfp69, Zfp7, Zfp704, Zfp715, Zfp738, Zfp747l1, Zfp759,
Zfp764, Zfp768, Zfp770, Zfp773, Zfp787, Zfp788, Zfp800, Zfp808, Zfp84, Zfp846, Zfp866, Zfp867, Zfp874b, Zfp90, Zfp91, Zfp933, Zfp942, Zfp948, Zfp953, Zfp959, Zfp963, Zfp970, Zfp972, Zfp974, Zfp975,
Zfp984, Zfp995, Zfpl1, Zfr, Zfr2, Zfyve1, Zfyve16, Zfyve26, Zfyve27, Zfyve9, Zgpat, Zgrf1, Zhx3, Zim1, Zkscan17, Zkscan8, Zmat2, Zmym4, Zmym5, Zmym6, Zmynd19, Zmynd8, Znfx1, Zng1, Znhit2,
Znhit3, Znhit6, Znrf3, Zpld1, Zranb1, Zscan12, Zscan20, Zscan21, Zscan22, Zscan25, Zscan26, Zswim6, Zswim8, Zup1, Zwilch, Zwint, Zzz3
